Organism: Homo sapiens
Source: Enrichr library DisGeNET
Set type: genes associated with a disease
Resource: https://www.disgenet.org

Genes (12):
ABCC1, COX8A, FOXG1, GFAP, MDM4, MSH3, NF1, NF2, PDGFB, SMARCB1, TRE-TTC3-1, TREH

Set: Spinal Cord Neoplasms
